GO term: pyrimidine nucleotide-sugar transmembrane transport
Species: Candida dubliniensis CD36
Database: Gene Ontology annotations
Description: The process in which a pyrimidine nucleotide-sugar is transported across a membrane. Pyrimidine nucleotide-sugars are pyrimidine nucleotides in glycosidic linkage with a monosaccharide or monosaccharide derivative.
Identifier: GO:0090481
Synonyms: pyrimidine nucleotide-sugar membrane transport
Parent terms: is a nucleotide-sugar transmembrane transport
Child terms with annotated genes: UDP-glucose transmembrane transport (1)
Aspect: biological process
Evidence codes: IEA electronic annotation

Genes annotated directly (1):
- CD36_45930 (uncharacterized protein): acts upstream of or within, IEA

Further genes annotated to more specific terms (1):
HUT1
